Gene list: episupraoptic nucleus
Species: Mus musculus
Database: Enrichr library Allen Brain Atlas
Set type: genes expressed above or below the brain average in a brain structure
Resource: http://www.brain-map.org/

Up-regulated or higher (300):
Pxmp2, Drd3, Abcb7, Spz1, Pdia2, Oxt, Eppin, Pla2g4b, Tmprss11f, Cln3, Gnai3, Riok1, Mtmr10, Cd163, Heatr6, Nt5e, Upk1b, Pebp4, Cd300lg, Tespa1, C10ORF10, Gbp4, Rgmb, Hal, Snu13,
Rpa3, Ntsr2, Naga, Hk2, LOC81691, Fpgs, Slc13a1, Helq, Lenep, Mfap5, Nmral1, Kif18a, Cxcl13, Lat2, Nudcd1, Accs, Tmem38b, C1ORF174, Cisd2, Ctf1, Epo, Slc10a5, Fank1, Bpifa2, Caps2,
Dydc1, Cd53, Zfp672, Gngt1, Il17b, Btc, Cd3g, Ccnb3, Dlx4, Idh1, Aldh1a1, Tmem144, Tmem121, Slc67a1, Fbxo32, Nr2e1, Tmem168, Pex12, Or8i2, Col13a1, Tmem125, Rnase13, Cnga2, Ube2l6, Sntg2,
Cp, Vwa5a, Cd36, Ptpn13, Cyp26a1, Atp6v0a4, Tes, Hhat, Ntrk1, Prg2, Lmcd1, Med22, Cd209a, Id3, Pacrgl, Ugt2b5, Zfp217, Tmem208, Cd320, APOBEC3B, Matn1, Haus8, Bpifb1, Adpgk, Thbs2,
Tasp1, Armc3, Slc25a34, Qpct, Fzd6, C7ORF34, Ebp, Mlana, Adi1, SLCO1A2, Tmem40, Arl6, Cct6b, Serp1, Cd79b, Ly86, Fam135a, Zdhhc19, Slc1a4, Cacng1, Gdf5, SLC22A24, Rgr, Lgals4, Mthfd1l,
S100a6, Or2t6, Tmprss11d, Btg4, Gpr55, C2, Klkb1, C2ORF73, Tec, Npl, Tceal7, Nr1h3, Gpat2, Magt1, Edaradd, Scara5, Bnipl, Cwc15, Slc6a18, Adamts18, Gdpd3, Taar5, Nfkbid, Irf1, Hrh4,
Il13ra1, Eng, Cst6, Mageb16, Vwa1, Ralgps2, Ptgr1, Ano1, Mbnl3, Pax9, Pcdhb14, Tlx2, Pafah2, Cfh, Boll, Actn2, Cd46, Ebf2, Pah, Samhd1, Adamts1, Cd300ld, Ugt3a1, Rfesd, Birc3,
Unc119, Myl9, Stat5b, Bik, Myh3, R3hdml, Haus1, Mcm4, Adgrg2, Wdpcp, Tgfb1, Gsto2, Hspa13, Msx2, TAS2R7, Lsm5, CYP4F22, Atf7, Avp, Shroom1, Rptn, Cldn22, Neurog3, Serpina5, Slc5a2,
Cntf, Zfp36, Emp3, Dennd3, Slc27a5, Tal2, Acoxl, Sec31b, Pheta2, Fcgr2b, C6ORF211, Insl5, Lrrc40, Crbn, Dnase2a, Cep192, LGALS9B, Alx3, Sema5b, Cnga4, Cdcp1, Ces4a, Mgp, Prpsap1, Ifit1bl2,
Ube2f, Reg4, Acvr1c, Spata16, Or6k2, Il1rl2, Cela1, Amhr2, Frg1, Plb1, Cdc25c, Snx8, Nupr1, Fancc, Prrg4, Klhl20, Nek5, Atp7b, Slc4a1, Pth, Tex28, E2f7, Slc24a1, Dmrt1, Plekha8,
Adcy10, Haus4, Sack1b, HIST1H2BI, Selenov, Limd1, Taar6, Kcnip1, Pcdhb2, Rwdd2b, Prap1, Dsg3, D2hgdh, Hck, Guca2a, Ap4m1, Hemgn, Mmp13, Gpr62, Bcl3, Syngr4, Cyp1b1, Pla2g4f, Cdhr5, Gpatch2,
Kif15, Litaf, Usp21, Pola1, Il1b, Ern1, Eaf2, Xrcc4, Vma22, Wdsub1, Nfkb2, Tcf21, Agr2, Ung, Or4k1, Hpse2, Cd79a, Rab38, Nans, Slc2a9, C11ORF53, Rasip1, Nudcd2, Nfu1, Crem

Down-regulated or lower (300):
Acta2, Slc25a3, Flywch2, Slc12a5, Kptn, Ywhaq, Mpi, Zfp609, Vapb, Adamts20, Fig4, Myef2, Or51f2, Arhgef37, Acmsd, Phkb, Tkfc, Zmat4, Atp6v1d, Ocln, Flvcr2, Cct7, Cacnb2, Stxbp5l, Kars1,
Atp5f1c, Ube2j1, Mrpl39, Kctd3, Ube2m, Zranb1, Esm1, Atp6v1a, Pcm1, Rps6, Inhbb, Rrp12, App, Kdm2a, Kpna1, Aco2, Corin, Herc2, Kifap3, Cntnap2, Dlat, Hsp90aa1, Grsf1, Gprasp1, Idh3a,
Dnajc27, Pcdhgc4, Stk25, Gna14, H1f0, Bnip3, Thy1, Katnb1, Ggnbp2, Maea, Camkk2, Hlx, Arhgef3, Suclg1, Mrfap1, Ap1g2, Tle5, Pdha1, Enpp5, Cct3, Lmo4, Tom1l2, Atp5mg, Hsp90b1, Ralgapa1,
Tead2, Nt5dc3, Myd88, Timm13, Rbm3, Caskin1, Tmem25, Des, Rnf103, B3gat3, Ywhah, Ccnt2, Zhx1, Smarcc2, Serac1, Elp1, Arhgap42, Igfbpl1, Hsp90ab1, Commd7, Fosl1, Dnaja1, Ank, Cadps, Nfx1,
Kcnk9, Ppp2r1a, Phb2, Usp36, Igf2r, Rab1a, Cycs, Heatr5b, Opcml, Zp3, Cbl, St13, Tmem242, Sae1, Erc2, Nars1, Arl5a, Zfp91, Ddx18, Chn1, Dnaja2, Atp5f1d, Trappc3, C15ORF59, Tmem97,
Pex16, Upf1, Rcbtb1, Hint3, Eif2ak2, Prepl, Plxdc1, Tbce, Zbtb45, Acot13, Hexd, Pacs1, C11ORF87, Six2, CXORF65, Acsl3, Plxna3, Tpi1, Ehmt2, Lzts2, Nup93, Rad23b, Il36a, Strbp, Mthfd2l,
Mgat3, Ndor1, Vps52, Pcdh10, Tial1, Selenon, Sbno1, Gak, Kansl1l, Miga1, Cdh22, Adgrg1, Ruvbl1, Cadm3, Pgk1, Brd9, Nae1, Cox5a, Ate1, Paf1, Cltc, Akap8l, Cops3, Ercc6l, Snapc3,
Unc80, Ints1, Setd7, Dmac2l, Ube4b, Atp6v1g2, Nat8l, Rnf6, Fn1, Upf3a, C3ORF18, Cept1, Zmynd19, Ogfod2, Gcn1, Bcat1, Ola1, Sucla2, Ctnnd1, Cct2, Sik3, Tax1bp1, Dap3, Slc75a1, C5ORF34,
Pias3, Ina, Rbm15b, C9ORF40, Kcna2, Atxn2l, Nipsnap2, Npdc1, Slc6a17, Rbm5, Ttll7, Klhl11, Mapk1, Tbc1d12, Rpgrip1, Wsb1, Cab39, Col5a3, Tmem50b, Copa, Dnajc15, Gapdh, Tubb2b, Cct5, Ntf5,
Ywhaz, Tmt1a, C11ORF95, Cct8, Dync1li2, Uba3, Mtor, Rad51, Apol8, Tmx4, Ctps1, Pygo1, Mybbp1a, Prep, Ring1, Pebp1, TMEM110-MUSTN1, Ttc19, Nrk, Cd34, Zscan29, Myh10, Aars1, Pip4k2b, Rasa1,
Tas2r131, Scnm1, Palm3, Mtrex, KIAA1715, Rbfox2, Kif2a, Dars2, Plekha5, Camk2d, Hspe1, Rufy1, Sv2b, Inpp4a, Dock9, Trim3, Abi1, C15ORF57, Ssb, Klhl17, Cops5, Usp22, Ubqln1, Ptgfrn, Dmap1,
Cmas, C17ORF62, Zdhhc5, Dars1, Hdac8, Adrm1, Gstz1, Eftud2, Dnm1, Lrrc4, Ticam2, Hnrnpf, Klhdc3, Klhl4, Nap1l3, Pycr3, Hs6st1, Tardbp, Snx10, Plxnb3, Clpp, Cadm4, Snapc4, Eif4a2, Slc22a15
